Organism: Homo sapiens
Source: ChEA3 tissue library, prostate
Content: genes co-expressed with the factor in samples of this tissue

Co-expressed genes (300):
ALKBH4, NSUN5, NDUFS6, C7orf25, OAZ1, C1orf35, DNAJC30, THAP7, PAICSP1, CBARP, LIPT2, FDX2, FAM78A, PGP, UQCC3, DNLZ, COPS6, NENF, HOXC9, MRGBP, PYCR3, RITA1, PECR, NTMT1, JMJD8,
ECE2, POC1A, CTU1, SLC39A4, ALKBH7, METRN, MGMT, FOXP3, ZNRD2, DTNBP1, TEDC1, TIMM50, CATSPERQ, GRM3, HADHA, GFER, FAM221B, RP11-36C20.1, EXOSC9, HDDC2, PIGX, SNRNP48, TM7SF2, CD72, TRMT2A,
ZNF696, RP11-259G18.1, ARHGEF39, TIMM22, MEA1, MIEN1, DMAC1, MPV17L2, RP11-154P18.2, TRMT61A, SURF2, DGCR6, DGAT1, UCK2, NAIF1, NABP2, STK16, SIX3, NELFE, P2RY11, ZNF771, SUN3, RPF2, RPS26, EME1,
STAG3L4, SLC49A3, RP11-561B11.2, NPRL2, MMAB, CARD9, B3GALT4, GINS2, RNASEK-C17orf49, MRPS11, ANKRD16, RSPH9, CCDC137, SIL1, TYSND1, CISD3, KHK, NR2C2AP, ANAPC7, PHKG1, TMEM223, ESS2, RPL35A, FIBP, ZNF689,
SRP72, EFCAB10, ORAI1, SOX12, U47924.6, ASL, RPL23AP38, SLC25A48, LIN7B, QRSL1, PTMAP1, DNASE2, GGTA2P, RMND5B, POLR2L, MXD3, NPM1P4, CCDC74BP1, TRPM2, CCDC28A-AS1, MED16, MMP24, ING2, TIMM8B, TIMM13,
SUPT4H1, RPL12P27, ELFN1, RAB13, AD000671.6, RRP1, IMP4, TRAPPC5, OR7E14P, MGC2752, SMDT1, RPL12P12, GRK4, RP11-130L8.3, PIGM, RP11-734E19.1, CEP19, BRICD5, XXYLT1, CABP7, GP1BB, FBXL15, DEGS2, DBIL5P, FRG1FP,
SPDYE7P, RP11-23E10.4, TENT4B, RPSAP47, TTC36, FAM86EP, LL0XNC01-131B10.2, GCDH, PPP1R27, CHCHD5, CTC-260F20.3, RP11-48B14.1, PPCDC, SFXN4, RPSAP9, FUZ, ST13P15, RPL13, ST13P2, FOXH1, ORMDL2, FRG1EP, CREB3, RPL23AP57, DALRD3,
GCC1, RP11-480O10.2, FEZF1, PGM5P4, CTD-2192J16.22, ELOVL3, RP5-928E24.4, RP11-12A2.1, PTGDR2, RP11-345J4.5, SRPK2P1, RP11-315D16.2, RPL21P122, SH2D7, SLC10A5P1, RP11-983G14.3, RP1-296G17.3, EIF5AL1, SLC37A4, POP7, APEH, FSCN3, NR1I3, DEDD, GPANK1,
RPL12P42, FGFBP3, BCDIN3D, YWHAEP1, PTCD1, CCDC107, C8orf48, MESD, PTRH1, JMJD4, C17orf67, PDE6B, RP11-791G16.2, MIX23, HAUS5, CCDC34, RPL36, RPS8P10, CCDC59, GBP1P1, RPP38, SHC1P2, MIXL1, HMGB1P1, ZNF497,
CENPK, GS1-309P15.4, TYW2, B3GNT4, POLD4, RPL12P13, DLX6, IRF2BPL, POLR3K, LSG1, RP11-290O12.1, RNASEH1, FIS1, FAHD1, ROM1, RP11-578F21.4, GADD45GIP1, SPOUT1, CIMIP2A, RP3-395C13.1, TEKT3, FRG1CP, COA8, UQCC2, HMGN1P37,
WDR55, GABBR2, ENOX2, SLC60A2P1, RP11-542C16.2, ABCF1, RPL23AP31, RPA3, DHRS7B, SLC46A1, RAD9A, ZNF414, CSTL1, FAM229B, RP11-29H23.5, NSUN5P2, TIMM29, TUFM, DNAJC17, NFKBIL1, RP4-785G19.2, RASA4CP, DPP6, RP11-356M20.2, BNIP3P1,
AIPL1, EPN3, NKPD1, ZNF2, MYLK4, RPL5P9, RPSAP8, BRD7P2, PPP2R5D, TUSC2, GTF2IRD1P1, CIB2, PPM1N, YBX1P1, PSMC5, AC009950.1, RAB29, LRFN1, LYPD4, RNF187, FAM86C2P, GBA1LP, CMB9-22P13.1, USP27X, RP11-820K3.2

Transcription factor: NKX6-1 (NK6 homeobox 1)
